Organism: Mus musculus
Source: Gene Ontology annotations
Aspect: biological process
Evidence codes: IMP mutant phenotype

Genes annotated directly (3):
- C1qa (complement component 1, q subcomponent, alpha polypeptide): involved in, IMP (occurs in dorsal lateral geniculate nucleus) PMID:18083105
- C3 (complement component 3): involved in, IMP (occurs in dorsal lateral geniculate nucleus) PMID:18083105
- Itgam (integrin alpha M): involved in, IMP (occurs in dorsal lateral geniculate nucleus; occurs in neuron projection; results in maturation of retinal ganglion cell; occurs in post-embryonic organism) PMID:22632727

GO term: vertebrate eye-specific patterning
Early postnatal vertebrate developmental process, during which axons of retinal ganglion cells (RGCs), transmitting overlapping inputs from both eyes, segregate into distinct eye-specific non-overlapping regions in the dorsal lateral geniculate nucleus (dLGN) of the thalamus.
Identifier: GO:0150064
Synonyms: vertebrate eye-specific segregation
Parent terms: is a regionalization; part of central nervous system development; part of visual system development
